# chr16 15611030 15643372

Organism: Homo sapiens
Source: miEAA, miRBase Cluster precursor

microRNAs (2):
hsa-mir-484 hsa-mir-6506
